Phenotype: Ivory epiphyses of the toes
Species: Homo sapiens
Database: Human Phenotype Ontology gene annotations
Identifier: HP:0010168
Synonyms: Increased bone density of end part of the toes
Parent terms: is a Abnormal toe epiphysis morphology; is a Ivory epiphyses

Genes with this phenotype in their diseases (1):
- EIF2AK3 (eukaryotic translation initiation factor 2 alpha kinase 3): Wolcott-Rallison syndrome (OMIM:226980)
